Organism: Drosophila melanogaster
Source: TFLink, small- and large-scale evidence

Targets (1022):
14-3-3zeta, 18w, 18w-RA, 4E-T, a10, ABCD, Abl, Ace, Acph-1, Act5C, Actbeta, Acyp, Adar, Adss, Agpat2, agt, AIF, AIMP2, Ald1, Aldh, Aldh-RA, ALiX, alph, alph-RE, alpha-Cat,
alpha4GT1, Als2, alt, Amun, Ank, anne, Anp, Anp32a, AnxB10, AnxB11, aop, AOX3, APC10, aph-1, apolpp, ArgRS-m, Arl4, arm, Arpc2, Asator, AsnRS-m, Asph, Atac1, ATbp, Atet,
Atf-2, Atg14, Atg17, Atg5, atl, Atox1, Atpalpha, ATPsynbeta, ATPsynD, ave, B4, bab1, babo, Bacc, Bap60, bark, bbc, bbc-RB, BBS1, BBS1-RA, bbx, Bcat, BcDNA, BcDNA.GH04637, BcDNA.GH06717,
bcn92, bdg, beta4GalNAcTA, bif, bip2-RA, Blos1, BOD1, BORCS7, borr, bowl, Brca2, brk, BthD, Btnd, btz, btz-RB, Bub1, bug, bwa, c12.1, c12.2, C3G, cactin, CadN, Cadps,
Caf1-55, CAH2, CaMKII, cana, Caper, capu, CCT8, Ccz1, Cdc27, Cdc6, cdi, cdi-RA, CenG1A, Cerk, CG10011, CG10139, CG10151, CG10151-RD, CG10171, CG10445, CG10494, CG10509, CG10512, CG10512-RA, CG10517,
CG10543, CG10543-RC, CG10727, CG10734, CG10802, CG10804, CG10854, CG10903, CG10904, CG1092, CG10947, CG10949, CG11076, CG11122, CG1116, CG11168, CG11168-RA, CG11248, CG11360, CG11413, CG11586, CG11597, CG11597-RA, CG11638, CG11638-RA,
CG1172, CG11857, CG11885, CG11964, CG12104, CG12171, CG12258, CG12338-RA, CG12398, CG12398-RA, CG12730, CG12848, CG13123, CG1316, CG13319, CG13501, CG13531, CG13692, CG13707, CG13748, CG13850, CG13994, CG14160, CG14182, CG14207,
CG14207-RA, CG14210, CG14309, CG14480, CG14543, CG14657, CG14762, CG14762-RA, CG14767, CG14767-RB, CG14795, CG14805, CG14817, CG14857, CG14907, CG14907-RB, CG15025, CG15086, CG15390, CG15443, CG15465, CG15533, CG15533-RA, CG15535, CG15609-RE,
CG15675, CG1571, CG15717, CG15744-RA, CG15814, CG1628, CG16700, CG16717, CG1674, CG17019, CG17127, CG17127-RA, CG17207, CG17219, CG17230, CG17233, CG17370-RC, CG17544, CG17597, CG17625, CG1764, CG17667-RB, CG17838-RE, CG17838-RF, CG18065-RA,
CG18170, CG1824, CG18596, CG1951, CG1998, CG2006, CG2017, CG2211, CG2217, CG2218, CG2246, CG2310, CG2321, CG2444, CG2493, CG2685, CG2694, CG2747, CG2852, CG2921, CG2924, CG2930, CG30001, CG30020, CG30096,
CG30105, CG30289, CG30349, CG3038, CG30381-RB, CG30392, CG30392-RA, CG3065, CG3085, CG31041, CG31041-RA, CG31063, CG31064, CG31064-RE, CG31120-RB, CG31407, CG31410-RB, CG31689, CG31710, CG31998, CG31998-RA, CG31999, CG32016-RC, CG32017, CG32104,
CG32104-RB, CG32115, CG32194, CG32195, CG32195-RA, CG32221, CG32237, CG32264, CG32264-RB, CG32264-RE, CG32264-RF, CG32316, CG32369, CG32521-RA, CG32554, CG32573, CG32573-RA, CG32638, CG32767, CG32767-RB, CG32955, CG33017, CG33017-RB, CG33056-RE, CG33203,
CG33228, CG33228-RA, CG33272, CG33346, CG33679, CG33679-RA, CG33791, CG33791-RB, CG33941, CG3407, CG34148, CG34148-RA, CG34163, CG34164, CG34299, CG34345, CG34348, CG34359-RC, CG34415-RC, CG34451, CG3609, CG3862, CG3894, CG41128, CG41623-RA,
CG42238, CG42238-RA, CG42245-RA, CG42307, CG42354, CG4238, CG42394, CG42455, CG42512, CG4269, CG42709, CG42740-RA, CG42788, CG42813-RA, CG4282, CG43113, CG4318, CG43293, CG4332, CG43658, CG43783, CG43886, CG44040, CG44044, CG44438,
CG4455, CG4476, CG44774, CG45080, CG4537, CG4612, CG46310, CG4806, CG4866, CG4949, CG4991, CG5149, CG5196, CG5510, CG5674, CG5934, CG5938, CG5946, CG6001, CG6040, CG6231, CG6276, CG6443, CG6569, CG6583,
CG6674, CG6686, CG6707, CG6709, CG6785, CG6908, CG6922, CG7029, CG7099, CG7133, CG7220, CG7255, CG7326, CG7341, CG7458, CG7460, CG7692, CG7871, CG8036, CG8142, CG8187, CG8249, CG8298, CG8435, CG8460,
CG8468, CG8545, CG8600, CG8617, CG8620, CG8777, CG8915, CG9175, CG9216, CG9346, CG9360, CG9536, CG9609, CG9626, CG9674, CG9988, chic, chif, CHMP2B, chn, Chrac-16, ci, ck, CkIalpha, Cks30A,
Claspin, Clc, CLS, cmet, cnc, cona, Coprox, Coq2, Corin, corn, corolla, COX5B, cpa, CR14117, crb, CrebB, CREG, Crk, crok, crp, CSN6, ct, CtsB, Cul3, Cul6,
cv, CycA, CycG, Cyfip, cyp33, Cyp6a2, Cyp6d4, Cyp6v1, D19B, D2hgdh, Daao1, daed, Dak1-RA, daw, dbeta3GnT, Desat1, dgt5, Dhfr, Diap2, Diedel, disco, disco-r, dmpd, Dnaaf5, Doa,
dock, Dok, Dpck, Dph4, dpr14, Drat, dsx, dup, Dyrk3, e(y)3, E(z), Eaf6, ear, east, east-RB, ebd1, eco, EcR, Ect3, eEF1alpha1, Efr, Egfr, Egfrap, egr, Ehbp1,
eIF2alpha, eIF3b, eIF4E6, eIF6, Elba2, emc, ems, en, enc, Eph, Eph-RC, Ephrin, ERp60, ewg, ex, ey, FANCI, Fancl, Fer1HCH, Fer1HCH-RB, Fer2LCH, Fib, Fit2, Fkbp12, Fkbp14,
Fkbp39, Flo2, flw, fog, for, foxo, fru, fry, fs(1)h, fs(1)K10, G9a, Gadd45, GAPsec, Gart, Gat, Gbs-76A, gcl, Gclm, Gdh, gft-RB, GlcT, GLS, Glyp, Gmap, GNBP3,
goe, gol, Gorab, Got2, Got2-RA, Gp93, Gprk1, Gprk2, grau, grim, gs, Gs2, Gtpx, gudu, gw, gwl, Gyc76C, H15, hang, Hcf, Hel89B, Helz, Hem, HemK2, HERC2,
Hers, Hexo2, Hez, hfp, Hmgcl, hook, hop, Hou, hppy, Hsdl2, Hsp67Bc, Hyls1, idc, Idgf1, Idgf2, Idgf3, Idh, Idh-RC, Idh3a, IFT52, IleRS, Imp, inc, Indy, Ing5,
Ino80, insc, insv, IntS10, IntS6, IP3K2, IPIP, Ipo9, Ir-RC, ire-1-RC, Ire1, Irk1, Irp-1A, Itgbn, Jarid2, jet, jet-RA, JhI-21, jigr1, JIL-1, Kap3, kcc, Kdm5, Keap1, Kebab,
Khc, Kif3C, kkv, kkv-RC, koko-RF, kug, kuz, kz, L, l(1)10Bb, l(1)G0320, l(2)k04810, l(3)05822, l(3)80Fg, l(3)mbt, Lac, lace, LamC, LanB2, lark, lds, lectin-28C, lilli, Lim1, LIMK1,
lin, loco, lola, lolal, loqs, Lsm12a, lute, Mad, Mau2, mbc, mbc-RA, MED1, MED21, MED30, mEFTu2, Megf8, mei-38, MEP-1, Met, mfrn, MFS10, mib2, milt, mindy3, mino,
mip120, MKP-4, MME1, Mnr, mr, mRpL1, mRpL55, mRpL9, mRpS18C, mRpS29, mrt, mrva, msi, msi-RB, msl-2, msl-3, mthl5, Mtmr6, Mtpalpha, mtsh, mtTFB2, mus312, mute, myo, mys,
N, Naa20A, Naam, NaCP60E, Nap1, NAT1, ND-24, ND-49, ND-51, ND-B15, ND-MLRQ, ND-PDSW, Ndc80, Neb-cGP, Nedd8, nej, Nep1, Nf1, NimC3, Nin, NK7.1, NLaz, Nmt, Nnk, noi,
Npc2a, Npc2b, Npc2e, Nrg, nrv2, Ns3, NSD, ntc, NTPase, Nup58, Nup98-96, nwk, nwk-RA, nxf2, Oatp74D, Obp47b, Odj, Ogdh, ogre, Or9a, orb2, ORMDL, p, p190, p24-1,
P5CDh1, P5cr-2, Pa1, pall, pan, PAPLA1, Papss, Papss-RD, Paris, Patj, Patronin, pav, pcx, Pde8, Pde9, Pdk1, Pdp1, PEK, Pex12, PGAP1, Pgd, Pgi, Pgk, PGS1, Phae1,
pho, Phs, PIG-S, PIG-V, PIG-X, pippin, pkaap, Pkc53E, PlexA, plexA-RB, PlexB, PMCA, pn, PNPase, pnr, pnut, Pof, PolA2, POLDIP2, Polr1A, Polr2I, Pp1alpha-96A, Pp2B-14D, Pp4-19C, prage,
prod, Prosbeta2R2, Prp40, Prx2, Psa, Psa-RA, Psa-RC, Psf3, Pvr, Pvr-RA, Pvr-RF, PXo, Pym, qtc, Rab14, Rab27, Rab30, Rab6, Rad23, rad50, raptor, raptor-RA, Ravus, raw, Rbsn-5,
Rca1, Rcd-1, Remo, retn, Rev1, Rexo5, rg, Rgl, rho-7, Rho1, RhoGAPp190, Ric, rin, Rm62, Rme-8, Rme-8-RA, Rnf11, Roc1a, RPA3, RpL10Ab, RpL13A, RpL23, RpL35A, RpL36A, RpL41,
RpL6, RpL7-like, RpLP0-like, Rpn11, Rpn6, RpS10b, RpS28b, RpS3A, RpS4, RpS7, Rpt3, Rpt6, Rtnl1, Rtnl1-RD, rumi, RYBP, Saf6, Saf6-RA, salm, Samuel, Sap-r, Sap30, sav, scny, ScpX,
ScsbetaG, Sec16, Sec61alpha, SelR, Set2, Sf3b2, Sgs3, Sgt1, shg, shi, Sik3, sima, sina, sip2, sip2-RC, sip2-RD, sktl, Sld5, slmo, sm, SmE, Smg5, Smn, Smurf, Snapin,
Snp, snRNP-U1-70K, Snx21, Snx3, Socs16D, Socs16D-RA, solo, Sox102F, sp3, Spc25, Spec2, spidey, Spn42Da, Spn42De, Spn88Eb, SppL, Spps, Spt7, spz, sqd, sqh, Sras, srp, SRPK, SRPK-RA,
SRPK-RB, SRPK-RC, stck, ste24a, stg, strat, Strip, stwl, su(Hw), Su(var)3-7, Sucb-RA, sud1, sug, Sugb, Surf4, syndapin, Syp, Syx13, Syx16, Syx18, Taf1, Taf3, tant, Targ2, Tcs5,
tej, Tep4, TepIV-RA, TfIIS, Thor, Tim23, Tim8, Tm1, tna, tna-RB, Tnpo-SR, Top1, Top3beta, Traf4, trc, Tre1, Treh, trem, Ts, Tsf2, Tsp26A, Tsp86D, Tsp96F, TTLL4B, tun,
twr, tyn, Ublcp1, Ubr1, Uch-L5, Ucp4A, unc-13, unc-13-RB, unc-13-RC, unc-4, Upf2, UQCR-11, Use1, Usp12-46, vas, Vha100-2, Vha13, Vha26, Vha36-1, Vha55, VhaM9.7-a, vib, Vlet, vls, vnc,
Vps52, Vps53, vri, Vsx1, Vsx2, Vti1b, wapl, waw, wcy, wrm2, wuho, wun, Xe7, y, Zasp66, zfh2, Zip102B, Ziz, ZnT63C, zpg, Zw, Zyx

Transcription factor: Abd-B (Abdominal B)
